# Body Weight

Organism: Rattus norvegicus
Source: Rat Genome Database disease ontology annotations
Further genes annotated only to more specific terms: 1001
Evidence codes: ISO sequence orthology

The mass or quantity of heaviness of an individual. It is expressed by units of pounds or kilograms.

Genes annotated directly (16):
- Gnpda2 (glucosamine-6-phosphate deaminase 2): ISO from CTD PMID:22344219
- Fto (FTO, alpha-ketoglutarate dependent dioxygenase): ISO from CTD PMID:22344219
- Cdkal1 (CDKAL1 threonylcarbamoyladenosine tRNA methylthiotransferase): ISO from CTD PMID:22344219
- Mc4r (melanocortin 4 receptor): ISO from CTD PMID:22344219
- Pomc (proopiomelanocortin): ISO from CTD PMID:1316127
- Map2k5 (mitogen activated protein kinase kinase 5): ISO from CTD PMID:22344219
- Sec16b (SEC16 homolog B, endoplasmic reticulum export factor): ISO from CTD PMID:22344219
- Gp2 (glycoprotein 2): ISO from CTD PMID:22344219
- Pcsk1 (proprotein convertase subtilisin/kexin type 1): ISO from CTD PMID:22344219
- Bdnf (brain-derived neurotrophic factor): ISO from CTD PMID:22344219
- Hrc (histidine rich calcium binding protein): ISO from CTD PMID:17030629
- Klf9 (KLF transcription factor 9): ISO from CTD PMID:22344221
- Gipr (gastric inhibitory polypeptide receptor): ISO from CTD PMID:22344221
- Wrap53 (WD repeat containing, antisense to TP53): ISO from CTD PMID:31243981
- Tfap2b (transcription factor AP-2 beta): ISO from CTD PMID:22344219
- Ptn (pleiotrophin): ISO from CTD PMID:36566969

Identifier: DOID:9007633
Synonyms: Body Weights
Parent terms: is a Signs and Symptoms
Child terms with annotated genes: Fetal Weight (1); Overweight (846); Body Weight Changes (219); Birth Weight (29); Thinness (3)
